regulation of epithelial to mesenchymal transition
Homo sapiens, Harmonizome dataset GO Biological Process Annotations 2015

Any process that modulates the rate, frequency, or extent of epithelial to mesenchymal transition. Epithelial to mesenchymal transition where an epithelial cell loses apical/basolateral polarity, severs intercellular adhesive junctions, degrades basement membrane components and becomes a migratory mesenchymal cell. (Gene Ontology, GO_0010717)

Link: http://amigo.geneontology.org/amigo/term/GO:0010717
Set type: biological process

Genes (55):
- AXIN2 (axin 2)
- BAMBI (BMP and activin membrane bound inhibitor)
- BCL9L (BCL9 like)
- BMP2 (bone morphogenetic protein 2)
- BMP5 (bone morphogenetic protein 5)
- COL1A1 (collagen type I alpha 1 chain)
- CRB2 (crumbs cell polarity complex component 2)
- CTNNB1 (catenin beta 1)
- DAB2 (DAB adaptor protein 2)
- DAB2IP (DAB2 interacting protein)
- DACT3 (dishevelled binding antagonist of beta catenin 3)
- EFNA1 (ephrin A1)
- ELL3 (elongation factor for RNA polymerase II 3)
- EPB41L5 (erythrocyte membrane protein band 4.1 like 5)
- EPHA3 (EPH receptor A3)
- EZH2 (enhancer of zeste 2 polycomb repressive complex 2 subunit)
- FOXA1 (forkhead box A1)
- FOXA2 (forkhead box A2)
- FUZ (fuzzy planar cell polarity protein)
- GCNT2 (glucosaminyl (N-acetyl) transferase 2 (I blood group))
- GLIPR2 (GLI pathogenesis related 2)
- GREM1 (gremlin 1, DAN family BMP antagonist)
- HPN (hepsin)
- LDLRAD4 (low density lipoprotein receptor class A domain containing 4)
- LEF1 (lymphoid enhancer binding factor 1)
- MAD2L2 (mitotic arrest deficient 2 like 2)
- NKX2-1 (NK2 homeobox 1)
- NOTCH1 (notch receptor 1)
- OLFM1 (olfactomedin 1)
- OVOL2 (ovo like zinc finger 2)
- PBLD (phenazine biosynthesis like protein domain containing)
- POFUT2 (protein O-fucosyltransferase 2)
- PPP2CA (protein phosphatase 2 catalytic subunit alpha)
- RGCC (regulator of cell cycle)
- SDHAF2 (succinate dehydrogenase complex assembly factor 2)
- SERPINB3 (serpin family B member 3)
- SFRP1 (secreted frizzled related protein 1)
- SFRP2 (secreted frizzled related protein 2)
- SMAD2 (SMAD family member 2)
- SMAD3 (SMAD family member 3)
- SMAD4 (SMAD family member 4)
- SMAD7 (SMAD family member 7)
- SNAI1 (snail family transcriptional repressor 1)
- STRAP (serine/threonine kinase receptor associated protein)
- TBX5 (T-box transcription factor 5)
- TGFB1 (transforming growth factor beta 1)
- TGFB1I1 (transforming growth factor beta 1 induced transcript 1)
- TGFB2 (transforming growth factor beta 2)
- TGFB3 (transforming growth factor beta 3)
- TGFBR1 (transforming growth factor beta receptor 1)
- TGFBR3 (transforming growth factor beta receptor 3)
- TWIST1 (twist family bHLH transcription factor 1)
- VASN (vasorin)
- WWTR1 (WW domain containing transcription regulator 1)
- ZNF703 (zinc finger protein 703)
